Gene set: GOBP_HEART_VALVE_DEVELOPMENT
Species: Homo sapiens
Database: MSigDB 2026.2.Hs, GO biological process
Description: heart valve development
Exact source: GO:0003170

Members (67):
ROBO1, NKX2-5, STRA6, GATA4, BMPR2, ADAMTS9, RB1, AXIN2, EFNA1, SMAD2, NOTCH1, BMPR1A, NOTCH2, GATA3, SNAI2, BMP2, HEY2, TNFRSF1A, HECTD1, APC, PDE2A, SCX, DKK1, MEF2C, GJA5,
ELN, CDH11, SMAD4, SNAI1, ZFPM1, ROCK1, ROBO2, DLL4, SHOX2, TGFBR2, MATR3, OLFM1, ACVR1, NPPA, DCHS1, NFATC1, GATA5, EMILIN1, HEY1, SOX9, RHOA, TGFB2, SLIT3, SOX4, APLNR,
ADAMTS5, RBPJ, MDM4, BMP4, HEYL, SLIT2, TGFB1, SMAD6, ADAMTS19, ROCK2, TBX20, JAG1, TNFRSF1B, TIE1, GSK3B, TWIST1, NOS3
